Organism: Mus musculus
Source: miEAA, GO Annotations indirect mature

microRNAs (2):
mmu-miR-125a-5p mmu-miR-125b-5p

microRNA set: negative regulation of CD8-positive, alpha-beta T cell proliferation (GO:2000565)
